# diphthine synthase activity

Organism: Mus musculus
Source: Gene Ontology annotations
Aspect: molecular function
Evidence codes: IDA direct assay

Catalysis of the reaction: 2-[(3S)-amino-3-carboxypropyl]-L-histidyl-[translation elongation factor 2] + 3 S-adenosyl-L-methionine = diphthine-[translation elongation factor 2] + 3 H+ + 3 S-adenosyl-L-homocysteine.

Genes annotated directly (1):
- Dph5 (diphthamide biosynthesis 5): enables, IDA (part of protein histidyl modification to diphthamide) PMID:15485916

Identifier: GO:0004164
Parent terms: is a protein methyltransferase activity; is a S-adenosylmethionine-dependent methyltransferase activity
